positive regulation of cell size
Nakaseomyces glabratus CBS 138, Gene Ontology annotations

Any process that increases cell size.

Identifier: GO:0045793
Synonyms: up regulation of cell size; up-regulation of cell size; upregulation of cell size
Parent terms: is a regulation of cell size
Aspect: biological process
Evidence codes: IEA electronic annotation

Genes annotated directly (1):
- CAGL0J11638g: acts upstream of or within, IEA
